# negative regulation of cell growth involved in contact inhibition

Organism: Rattus norvegicus
Source: Gene Ontology annotations
Aspect: biological process
Evidence codes: IEA electronic annotation; ISO sequence orthology

The negative regulation of cell growth in response to increased cell density.

Genes annotated directly (3):
- Cdhr2 (cadherin-related family member 2): involved in, IEA; ISO
- Lats2 (large tumor suppressor kinase 2): involved in, IEA; ISO
- Stk3 (serine/threonine kinase 3): involved in, ISO

Identifier: GO:0060243
Parent terms: is a negative regulation of cell growth; part of contact inhibition
